Organism: Rattus norvegicus
Source: miEAA, GO Annotations mature

microRNAs (1):
- rno-miR-17-5p

microRNA set: negative regulation of cysteine-type endopeptidase activity involved in apoptotic process (GO:0043154)
